Kidney Medulla Cyst MP:0011307
Mus musculus, Enrichr library MGI Mammalian Phenotype Level 4 2024

Set type: genes associated with a phenotype
Resource: http://www.informatics.jax.org/

Genes (14):
Ace, Aqp2, Bcl2, Dzip1l, Fryl, Gpc3, Invs, Nek8, Nphs1, Pax2, Pde1a, Pkd1, Pkd2, Sclt1
